# resistance to chemicals: decreased (sodium dodecyl sulfate) (part 1 of 2)

Organism: Saccharomyces cerevisiae S288C
Source: Saccharomyces Genome Database phenotype annotations

Genes whose perturbation gives this phenotype (233):
- AAT2: null, classical genetics, increased sensitivity to local plasma membrane and cell wall damage resulting from treatment with SD PMID:38388781
- ACB1: null, classical genetics, increased sensitivity to local plasma membrane and cell wall damage resulting from treatment with SD PMID:38388781
- API2: null, homozygous diploid, systematic mutation set, sensitivity of 2, on a scale of 1-5 where 1 is least and 5 is most sensitive PMID:32066383
- APL2 (Apl2p): null, homozygous diploid, systematic mutation set, sensitivity of 4, on a scale of 1-5 where 1 is least and 5 is most sensitive PMID:32066383
- ARF1: null, classical genetics, increased sensitivity to local plasma membrane and cell wall damage resulting from treatment with SD PMID:38388781
- ARG82 (inositol polyphosphate multikinase): null, homozygous diploid, systematic mutation set, sensitivity of 5, on a scale of 1-5 where 1 is least and 5 is most sensitive PMID:32066383
- ARN1: null, classical genetics, hypersensitivity to SDS is suppressed by treatment with 25 uM luteolin, a flavanoid PMID:32708255
- ARN2 (siderophore transporter): null, classical genetics, hypersensitivity to SDS is suppressed by treatment with 25 uM luteolin, a flavanoid PMID:32708255
- ARO1: null, homozygous diploid, systematic mutation set, sensitivity of 5, on a scale of 1-5 where 1 is least and 5 is most sensitive PMID:32066383; null, classical genetics, increased sensitivity to local plasma membrane and cell wall damage resulting from treatment with SD PMID:38388781
- ARO2 (bifunctional chorismate synthase/riboflavin reductase): null, homozygous diploid, systematic mutation set, sensitivity of 4, on a scale of 1-5 where 1 is least and 5 is most sensitive PMID:32066383; null, classical genetics, increased sensitivity to local plasma membrane and cell wall damage resulting from treatment with SD PMID:38388781
- ARO7: null, classical genetics PMID:15490173; null, homozygous diploid, systematic mutation set, sensitivity of 5, on a scale of 1-5 where 1 is least and 5 is most sensitive PMID:32066383; null, classical genetics, increased sensitivity to local plasma membrane and cell wall damage resulting from treatment with SD PMID:38388781
- ARP5: null, homozygous diploid, systematic mutation set, sensitivity of 2, on a scale of 1-5 where 1 is least and 5 is most sensitive PMID:32066383
- ASR1: null, classical genetics, highly sensitive PMID:15117954
- AYT1: null, homozygous diploid, systematic mutation set, sensitivity of 1, on a scale of 1-5 where 1 is least and 5 is most sensitive PMID:32066383
- AZF1: null, classical genetics, glycerol-lactate, decreased resistance to SDS limited to cells grown on poor carbon sources PMID:16467472
- BDF1: null, homozygous diploid, systematic mutation set, sensitivity of 5, on a scale of 1-5 where 1 is least and 5 is most sensitive PMID:32066383
- BIG1 (Big1p): null, classical genetics PMID:12112232
- BRE1: null, homozygous diploid, systematic mutation set, sensitivity of 2, on a scale of 1-5 where 1 is least and 5 is most sensitive PMID:32066383
- BRP1: null, homozygous diploid, systematic mutation set, sensitivity of 4, on a scale of 1-5 where 1 is least and 5 is most sensitive PMID:32066383
- BUD30: null, homozygous diploid, systematic mutation set, sensitivity of 1, on a scale of 1-5 where 1 is least and 5 is most sensitive PMID:32066383
- CAJ1: null, classical genetics, elevated temperature (37°C), null mutant displays increased sensitivity to sublethal concentrations of SDS at elevated temperatur PMID:39289920; overexpression, classical genetics, overexpression results in increased sensitivity to sublethal concentrations of SDS PMID:39289920
- CBP3: null, homozygous diploid, systematic mutation set, sensitivity of 2, on a scale of 1-5 where 1 is least and 5 is most sensitive PMID:32066383
- CCR4 (CCR4-NOT core exoribonuclease subunit CCR4): null, classical genetics PMID:12395202; null, classical genetics, increased sensitivity to local plasma membrane and cell wall damage resulting from treatment with SD PMID:38388781
- CDC1: conditional, classical genetics, permissive temperature (27°C) PMID:25165136
- CDC34: conditional, classical genetics, elevated temperature (33°C) PMID:17028344
- CDC50: null, homozygous diploid, systematic mutation set, sensitivity of 5, on a scale of 1-5 where 1 is least and 5 is most sensitive PMID:32066383
- CDC53: conditional, classical genetics, elevated temperature (33°C) PMID:17028344
- CDC6: reduction of function, classical genetics PMID:27274080
- CHO1: null, classical genetics, increased sensitivity to local plasma membrane and cell wall damage resulting from treatment with SD PMID:38388781
- CHS5: null, homozygous diploid, systematic mutation set, sensitivity of 5, on a scale of 1-5 where 1 is least and 5 is most sensitive PMID:32066383
- CIS3: null, classical genetics PMID:18278564
- CRZ1: null, systematic mutation set, YPD PMID:32446380
- CSG2: null, classical genetics, hypersensitivity additive with that of a vps13 null mutant; suppressed by flavonoid luteolin (25 uM) PMID:32708255
- CTF4: null, homozygous diploid, systematic mutation set, sensitivity of 2, on a scale of 1-5 where 1 is least and 5 is most sensitive PMID:32066383
- CTK1: null, homozygous diploid, systematic mutation set, sensitivity of 3, on a scale of 1-5 where 1 is least and 5 is most sensitive PMID:32066383
- CTR9: null, classical genetics PMID:12395202
- DBF2: reduction of function, systematic mutation set PMID:34663920
- DCC1: null, homozygous diploid, systematic mutation set, sensitivity of 3, on a scale of 1-5 where 1 is least and 5 is most sensitive PMID:32066383
- DEF1: null, classical genetics, increased sensitivity to local plasma membrane and cell wall damage resulting from treatment with SD PMID:38388781
- DEG1: null, homozygous diploid, systematic mutation set, sensitivity of 3, on a scale of 1-5 where 1 is least and 5 is most sensitive PMID:32066383
- DEP1: null, homozygous diploid, systematic mutation set, sensitivity of 1, on a scale of 1-5 where 1 is least and 5 is most sensitive PMID:32066383
- DHH1: null, classical genetics PMID:10234786
- DIA4 (putative serine--tRNA ligase DIA4): null, homozygous diploid, systematic mutation set, sensitivity of 4, on a scale of 1-5 where 1 is least and 5 is most sensitive PMID:32066383
- DID4: null, classical genetics, increased sensitivity to local plasma membrane and cell wall damage resulting from treatment with SD PMID:38388781
- DIS3: conditional, classical genetics, permissive temperature (30°C), hypersensitive; growth significantly restored by addition of 1M sorbitol PMID:33439673
- DSE1: null, homozygous diploid PMID:11309124
- EAF1 (Eaf1p): null, homozygous diploid, systematic mutation set, sensitivity of 2, on a scale of 1-5 where 1 is least and 5 is most sensitive PMID:32066383
- ECM22: reduction of function, systematic mutation set PMID:34663920
- ECM33: null, classical genetics PMID:21078184
- ELM1: null, homozygous diploid, systematic mutation set, sensitivity of 5, on a scale of 1-5 where 1 is least and 5 is most sensitive PMID:32066383
- ELO3: null, homozygous diploid, systematic mutation set, sensitivity of 5, on a scale of 1-5 where 1 is least and 5 is most sensitive PMID:32066383
- EMW1: conditional, classical genetics, permissive temperature (25°C) PMID:21273246
- ENB1: null, classical genetics, hypersensitivity to SDS is suppressed by treatment with 25 uM luteolin, a flavanoid PMID:32708255
- ERG2: null, classical genetics, increased sensitivity to local plasma membrane and cell wall damage resulting from treatment with SD PMID:38388781
- ERG3: null, homozygous diploid, systematic mutation set, sensitivity of 4, on a scale of 1-5 where 1 is least and 5 is most sensitive PMID:32066383; null, classical genetics, increased sensitivity to local plasma membrane and cell wall damage resulting from treatment with SD PMID:38388781
- FES1: null, classical genetics PMID:21810245; null, classical genetics PMID:31242183; reduction of function, classical genetics PMID:31242183
- FET3: null, classical genetics, hypersensitivity to SDS is suppressed by treatment with 25 uM luteolin, a flavanoid PMID:32708255
- FET4: null, classical genetics, hypersensitivity to SDS is suppressed by treatment with 25 uM luteolin, a flavanoid PMID:32708255
- FKS1: null, classical genetics PMID:21078184
- FRE2: null, classical genetics, hypersensitivity to SDS is suppressed by treatment with 25 uM luteolin, a flavanoid PMID:32708255
- FYV10: null, systematic mutation set PMID:12663529
- FYV6: null, homozygous diploid, systematic mutation set, sensitivity of 4, on a scale of 1-5 where 1 is least and 5 is most sensitive PMID:32066383; null, classical genetics, increased sensitivity to local plasma membrane and cell wall damage resulting from treatment with SD PMID:38388781
- GAS1: null, classical genetics, increased sensitivity to local plasma membrane and cell wall damage resulting from treatment with SD PMID:38388781
- GAT2: null, classical genetics PMID:21810245
- GCN5: reduction of function, systematic mutation set PMID:34663920
- GIM5: null, homozygous diploid, systematic mutation set, sensitivity of 1, on a scale of 1-5 where 1 is least and 5 is most sensitive PMID:32066383
- GIN4: null, classical genetics PMID:12773812
- GOS1: null, homozygous diploid, systematic mutation set, sensitivity of 3, on a scale of 1-5 where 1 is least and 5 is most sensitive PMID:32066383
- GPI10: conditional, classical genetics, permissive temperature (33°C) PMID:25625920
- GRE2: null, classical genetics PMID:16598690
- GRR1: null, homozygous diploid, systematic mutation set, sensitivity of 4, on a scale of 1-5 where 1 is least and 5 is most sensitive PMID:32066383
- GUP1: null, classical genetics PMID:17042752
- GVP36: null, classical genetics PMID:16362369
- GWT1: conditional, classical genetics, elevated temperature (33°C) PMID:12714589
- HAC1: null, systematic mutation set, YPD PMID:32446380
- HIT1: null, homozygous diploid, systematic mutation set, sensitivity of 1, on a scale of 1-5 where 1 is least and 5 is most sensitive PMID:32066383
- HOG1: null, classical genetics PMID:21078184
- HPR1 (Hpr1p): null, classical genetics PMID:12395202
- HSP150: null, classical genetics PMID:21078184
- IKI3: null, homozygous diploid, systematic mutation set, sensitivity of 3, on a scale of 1-5 where 1 is least and 5 is most sensitive PMID:32066383
- ILV1: null, classical genetics PMID:15490173
- INO1: reduction of function, systematic mutation set PMID:34663920
- IPK1 (inositol pentakisphosphate 2-kinase): null, homozygous diploid, systematic mutation set, sensitivity of 3, on a scale of 1-5 where 1 is least and 5 is most sensitive PMID:32066383
- IPT1: null, classical genetics PMID:21078184; null, classical genetics, hypersensitivity additive with that of a vps13 null mutant; suppressed by flavonoid luteolin (25 uM) PMID:32708255
- ISA1: null, homozygous diploid, systematic mutation set, sensitivity of 4, on a scale of 1-5 where 1 is least and 5 is most sensitive PMID:32066383; null, classical genetics, increased sensitivity to local plasma membrane and cell wall damage resulting from treatment with SD PMID:38388781
- ISA2: null, classical genetics, increased sensitivity to local plasma membrane and cell wall damage resulting from treatment with SD PMID:38388781
- KCS1: null, classical genetics, increased sensitivity to local plasma membrane and cell wall damage resulting from treatment with SD PMID:38388781
- KIN2: overexpression, classical genetics PMID:27096577
- LAS21: null, homozygous diploid, systematic mutation set, sensitivity of 2, on a scale of 1-5 where 1 is least and 5 is most sensitive PMID:32066383
- LOA1 (lysophosphatidic acid acyltransferase LOA1): null, homozygous diploid, systematic mutation set, sensitivity of 3, on a scale of 1-5 where 1 is least and 5 is most sensitive PMID:32066383
- LRP1: null, classical genetics, permissive temperature (30°C), hypersensitive; growth significantly restored by addition of 1M sorbitol PMID:33439673
- LSM1: null, homozygous diploid, systematic mutation set, sensitivity of 1, on a scale of 1-5 where 1 is least and 5 is most sensitive PMID:32066383
- LSP1: reduction of function, systematic mutation set PMID:34663920
- MAF1: null, classical genetics PMID:36675927
- MAP1: null, homozygous diploid, systematic mutation set, sensitivity of 2, on a scale of 1-5 where 1 is least and 5 is most sensitive PMID:32066383
- MBP1: null, homozygous diploid PMID:34346754
- MCD4: null, classical genetics PMID:16233801
- MCK1: null, classical genetics PMID:27274080
- MDM10: null, homozygous diploid, systematic mutation set, sensitivity of 3, on a scale of 1-5 where 1 is least and 5 is most sensitive PMID:32066383
- MDM20: null, homozygous diploid, systematic mutation set, sensitivity of 5, on a scale of 1-5 where 1 is least and 5 is most sensitive PMID:32066383
- MOG1: null, classical genetics PMID:21810245
- MOH1: null, classical genetics, null mutant is sensitive to 0.005% SDS in contrast to wt which maintains resistance at 0.01% PMID:42404825
- MOT2: null, homozygous diploid, systematic mutation set, sensitivity of 5, on a scale of 1-5 where 1 is least and 5 is most sensitive PMID:32066383
- MRPL24: null, homozygous diploid, systematic mutation set, sensitivity of 2, on a scale of 1-5 where 1 is least and 5 is most sensitive PMID:32066383
- MRPL32: null, homozygous diploid, systematic mutation set, sensitivity of 1, on a scale of 1-5 where 1 is least and 5 is most sensitive PMID:32066383
- MRPL51 (mitochondrial 54S ribosomal protein mL43 MRPL51): null, classical genetics, increased sensitivity to local plasma membrane and cell wall damage resulting from treatment with SD PMID:38388781
- MSH1: null, homozygous diploid, systematic mutation set, sensitivity of 3, on a scale of 1-5 where 1 is least and 5 is most sensitive PMID:32066383
- MSN4 (stress-responsive transcriptional activator MSN4): reduction of function, systematic mutation set PMID:34663920
- NEM1: null, homozygous diploid, systematic mutation set, sensitivity of 4, on a scale of 1-5 where 1 is least and 5 is most sensitive PMID:32066383
- NPR3: null, classical genetics PMID:21810245
- NRK1: null, homozygous diploid, systematic mutation set, sensitivity of 4, on a scale of 1-5 where 1 is least and 5 is most sensitive PMID:32066383
- NSG1: reduction of function, systematic mutation set PMID:34663920
- NUP84: null, homozygous diploid, systematic mutation set, sensitivity of 2, on a scale of 1-5 where 1 is least and 5 is most sensitive PMID:32066383
- NVJ2 (Nvj2p): reduction of function, systematic mutation set PMID:34663920
- OCT1: null, homozygous diploid, systematic mutation set, sensitivity of 2, on a scale of 1-5 where 1 is least and 5 is most sensitive PMID:32066383
- OPI9: null, classical genetics PMID:21810245
- PAF1: null, classical genetics PMID:12395202
- PAR32: null, classical genetics PMID:21810245
- PBS2: null, classical genetics PMID:21078184; null, homozygous diploid, systematic mutation set, sensitivity of 4, on a scale of 1-5 where 1 is least and 5 is most sensitive PMID:32066383
- PDR1 (drug-responsive transcription factor PDR1): null, systematic mutation set, YPD PMID:32446380
- PEF1: null, classical genetics PMID:17640275
- PEP3: null, classical genetics, increased sensitivity to local plasma membrane and cell wall damage resulting from treatment with SD PMID:38388781
- PFF1: null, classical genetics PMID:22194885
- PGM2: null, classical genetics PMID:9252577
- PHO85: null, homozygous diploid, systematic mutation set, sensitivity of 3, on a scale of 1-5 where 1 is least and 5 is most sensitive PMID:32066383; null, classical genetics, increased sensitivity to local plasma membrane and cell wall damage resulting from treatment with SD PMID:38388781
- PHO87: null, homozygous diploid, systematic mutation set, sensitivity of 2, on a scale of 1-5 where 1 is least and 5 is most sensitive PMID:32066383
- PIL1: null, homozygous diploid, systematic mutation set, sensitivity of 2, on a scale of 1-5 where 1 is least and 5 is most sensitive PMID:32066383; reduction of function, systematic mutation set PMID:34663920

Parent terms: is a resistance to chemicals: decreased
